PMC4598780 F1
Homo sapiens, Enrichr library PFOCR Pathways 2023

Study: PMC4598780
Set type: genes read from a pathway figure of a published paper
Resource: https://pfocr.wikipathways.org/

Genes (9):
ATM, ATR, ATRIP, CDC25A, CDC25B, CDC25C, GADD45A, MDC1, TOPBP1
